# RNF19A

Organism: Homo sapiens
Source: miEAA, NPInter precursor

microRNAs (4):
- hsa-mir-206
- hsa-mir-30c-1
- hsa-mir-32
- hsa-mir-411
